V-erbA-related protein 1 (NR1D1)
Therapeutic Target Database, preclinical target

Gene: NR1D1
Synonyms: THRAL; Rev-erbA-alpha; Nuclear receptor subfamily 1 group D member 1; HREV; EAR1; EAR-1
Function: Transcriptional repressor which coordinates circadian rhythm and metabolic pathways in a heme-dependent manner. Integral component of the complex transcription machinery that governs circadian rhythmicity and forms a critical negative limb of the circadian clock by directly repressing the expression of core clock components ARTNL/BMAL1, CLOCK and CRY1. Also regulates genes involved in metabolic functions, including lipid and bile acid metabolism, adipogenesis, gluconeogenesis and the macrophage inflammatory response. Acts as a receptor for heme which stimulates its interaction with the NCOR1/HDAC3 corepressor complex, enhancing transcriptional repression. Recognizes two classes of DNA response elements within the promoter of its target genes and can bind to DNA as either monomers or homodimers, depending on the nature of the response element. Binds as a monomer to a response element composed of the consensus half-site motif 5'-[A/G]GGTCA-3' preceded by an A/T-rich 5' sequence (RevRE), or as a homodimer to a direct repeat of the core motif spaced by two nucleotides (RevDR-2). Acts as a potent competitive repressor of ROR alpha (RORA) function and regulates the levels of its ligand heme by repressing the expression of PPARGC1A, a potent inducer of heme synthesis. Regulates lipid metabolism by repressing the expression of APOC3 and by influencing the activity of sterol response element binding proteins (SREBPs); represses INSIG2 which interferes with the proteolytic activation of SREBPs which in turn govern the rhythmic expression of enzymes with key functions in sterol and fatty acid synthesis. Regulates gluconeogenesis via repression of G6PC and PEPCK and adipocyte differentiation via repression of PPARG. Regulates glucagon release in pancreatic alpha-cells via the AMPK-NAMPT-SIRT1 pathway and the proliferation, glucose-induced insulin secretion and expression of key lipogenic genes in pancreatic-beta cells. Positively regulates bile acid synthesis by increasing hepatic expression of CYP7A1 via repression of NR0B2 and NFIL3 which are negative regulators of CYP7A1. Modulates skeletal muscle oxidative capacity by regulating mitochondrial biogenesis and autophagy; controls mitochondrial biogenesis and respiration by interfering with the STK11-PRKAA1/2-SIRT1-PPARGC1A signaling pathway. Represses the expression of SERPINE1/PAI1, an important modulator of cardiovascular disease and the expression of inflammatory cytokines and chemokines in macrophages. Represses gene expression at a distance in macrophages by inhibiting the transcription of enhancer-derived RNAs (eRNAs). Plays a role in the circadian regulation of body temperature and negatively regulates thermogenic transcriptional programs in brown adipose tissue (BAT); imposes a circadian oscillation in BAT activity, increasing body temperature when awake and depressing thermogenesis during sleep. In concert with NR2E3, regulates transcriptional networks critical for photoreceptor development and function. In addition to its activity as a repressor, can also act as a transcriptional activator. In the ovarian granulosa cells acts as a transcriptional activator of STAR which plays a role in steroid biosynthesis. In collaboration with SP1, activates GJA1 transcription in a heme-independent manner. Represses the transcription of CYP2B10, CYP4A10 and CYP4A14 (By similarity). Represses the transcription of CES2 (By similarity). Represses and regulates the circadian expression of TSHB in a NCOR1-dependent manner (By similarity). Negatively regulates the protein stability of NR3C1 and influences the time-dependent subcellular distribution of NR3C1, thereby affecting its transcriptional regulatory activity (By similarity). Plays a critical role in the circadian control of neutrophilic inflammation in the lung; under resting, non-stress conditions, acts as a rhythmic repressor to limit inflammatory activity whereas in the presence of inflammatory triggers undergoes ubiquitin-mediated degradation thereby relieving inhibition of the inflammatory response (By similarity). Plays a key role in the circadian regulation of microglial activation and neuroinflammation; suppresses microglial activation through the NF-kappaB pathway in the central nervous system (By similarity). Plays a role in the regulation of the diurnal rhythms of lipid and protein metabolism in the skeletal muscle via transcriptional repression of genes controlling lipid and amino acid metabolism in the muscle (By similarity).

Drugs by highest clinical status
Preclinical: GSK4112 (agonist); SR8278 (antagonist); SR9009; SR9011
